Gene list: COLO783-skin
Species: Homo sapiens
Database: Enrichr library Achilles fitness
Set type: genes whose shRNA knockdown changes the fitness of a cancer cell line more than in other lines
Resource: http://www.broadinstitute.org/achilles

Fitness increased (178):
PRPF18, ITGA7, DDX5, ZNF557, CLIP1, RNF149, ERBB2, TPSG1, GUCY2C, SULT4A1, GCKR, SERPING1, TOMM40, GABRA3, TRIM43, EIF2S2, TRAF4, ADAMTS18, CHRNG, DLG4, GALNTL5, SSH3, GTPBP3, LOC647208, PSMA7,
LSM3, ERF, DDX18, TNPO1, EEF2, PCBP1, PSMB5, CD96, PRDX3, TAF13, IFT27, PNPT1, LSM6, DLK2, CBR1, DEFA1, SNAPC3, RAC3, PSMC4, ACAA1, TSC22D4, NELL1, CHI3L2, KDM1A, AQP3,
HNRNPA1P10, RUVBL1, UGT2B4, CRELD1, SLC12A5, CD207, NIFK, CSE1L, ILK, PREPL, EBAG9, DEFA1B, ZNF45, POLR2E, SULT1C4, OTUB2, PLOD3, AKR1D1, POU5F1B, SCARA3, SFTPB, OR2T12, SLC25A12, EPRS1, PDGFRA,
ZNF780B, POLE, CYC1, ITGA2B, ARHGDIG, NPTN, LSM7, PSMB6, SYTL2, NUCLEOLIN, RFC4, NSD2, MED14, PFN4, PEDS1, ACAT2, CLDN18, PEX11B, KRTAP10-5, ADRM1, UNKL, ASF1B, PEX5, SUPT16H, TRIM43B,
PLCD3, SNRNP200, RHD, INTS3, FOXS1, POU5F1, POMC, ANKFY1, SF3A1, NOXA1, ICAM5, OR6B3, PFAS, DGCR2, ATP6V0E1, URI1, HNRNPL, MBD6, RNF113A, PCDHB9, HNRNPA1, MC4R, DSCAM, RPS25, CDH20,
B3GAT2, EIF3J, SLC5A11, NID1, WBP11, SNU13, MYBBP1A, SF3A2, NUP93, PXK, EME1, GOPC, HNRNPK, FAU, RBMXL1, NMBR, MYL4, SRCAP, ATP5MF-PTCD1, EIF5A, TIMM8A, FGD5, CLASP2, SQOR, SSRP1,
LRP12, EBNA1BP2, ATP1A1, ATP1B1, SRSF7, MMP13, ZFP36L1, NUP58, CHAF1A, EIF5AL1, CDC40, EFTUD2, MBD1, SLC25A27, MAP2K3, MYBL2, POLG2, EXOC2, ST8SIA6, COX8A, NUP160, PEG3, ARL13B, CWC22, RPA3,
USP1, OR2T1, TBL3

Fitness decreased (116):
ABCC3, ACOT4, ADGRD2, ADGRE5, ADPRHL1, AIRE, ALX3, AMPD3, ARNT, BAAT, BCL2L1, BLOC1S5-TXNDC5, BRAF, BRPF3, CD209, CD79A, CDH3, CDH6, CDKL1, CHRM4, CLTA, CPB1, DEPP1, DHRS13, DYNLT3,
ECH1, ENPP5, EOMES, EPHA8, ETV6, FBXL2, FBXW11, FOXK2, FOXO3, FOXO3B, FRK, FURIN, FZD9, GALNT13, GPR65, GTF2A1, GTF2A1L, GTF2IRD2, GTF2IRD2B, GTF2IRD2P1, H2AC6, HLA-A, HLA-B, HLA-G, HLA-H,
HLA-J, IMPG2, KDR, KIR2DS4, KRT4, LIMD1, MAPK1, MBNL1, MEF2A, MON1B, MS4A6E, MUSK, MXD4, NAPEPLD, NR4A3, OR1E1, OR2J2, PAPPA, PAWR, PDS5B, PITPNM1, PLOD1, PRSS12, PSIP1, PTPRCAP,
RAB33A, RAB40B, RAB6B, RABL3, RGS16, RGS9, RNF144A, RNF39, RPH3A, S100A13, SCN1A, SCN1B, SCRT1, SGPL1, SLC25A40, SLC2A5, SNAPC2, SOAT2, SOX10, SRY, STK17A, STK17B, STX6, TBX21, TCEA3,
TLE5, TMEM14A, TP53RK, TRIM25, TRIM26, TXNDC17, TXNDC5, UBAP1, USP18, VPS28, WFDC12, ZFX, ZNF382, ZNF568, ZNF781, ZSCAN31
